# IGKV1-5

Organism: Homo sapiens
Source: Harmonizome dataset Pathway Commons Protein-Protein Interactions
Set type: interacting protein
Association: protein-protein associations from low-throughput or high-throughput protein-protein interaction data
Measurement: association by data aggregation

immunoglobulin kappa variable 1-5.  (NCBI Entrez Gene Database, 28299)

Genes (663):
SRMS, GSTP1, HSD17B10, FGF16, SLX4IP, RBM14, KHSRP, WDR45B, PSMC3, WASF2, ANXA7, MATR3, FGF17, NIPSNAP2, KLRD1, DGAT2L7P, S100A11, CIRBP, TIA1, GNG12, PLOD1, AHNAK, FGF10, S100A8, NXF1,
PIK3CB, TECPR1, SPTBN1, AGO2, SF3B3, TRAT1, HNRNPD, RPS7, PIK3CD, ARF1, HSPA6, TXK, TUBA1C, FNIP1, HP, RCN2, TMED10, VEGFA, NUP88, MKLN1, SEC24A, PIP, QPCT, HNRNPK, PAICS,
NUDT21, DLAT, RPL22, SDHB, PPP2CA, CDSN, PSMB2, ATP5PO, TAF15, CD86, IGLC1, FGFR3, PCBD1, IPO5, RPS13, BLK, CAD, HSP90AA1, GAB2, FUS, PPP2R1A, H2BC13, DDX3X, RPS6, RPS24,
FGFR2, RPL12, HSPA9, GNGT2, EGF, C1QBP, SYK, SNRPE, CUL3, SUPT16H, SNRPD2, PIK3CG, ZMYM2, FGF1, PCDH18, AHCY, MYH11, LETM2, HADHA, GART, KRT9, NCK1, SNRPD1, PRRC2C, ATP5F1B,
RPTN, IGHG2, MDH2, EEF2, PKP1, FYN, FLG2, IGHM, AIFM1, MOV10, RPS17, FGF3, EEF1B2, KRT75, RAB7A, RPL36, UBR5, VAV2, RPS3, CEP43, CLTC, TUBB4B, PRKCI, EEF1G, HNRNPA3,
POF1B, PRPF38B, RPL30, AKT2, GNB2, DUT, DAZAP1, HNRNPU, SERPINB13, SOS1, KRT6B, RPL13, COPG1, CRKL, SNRNP200, SERPINB4, PGAM2, PRDX2, RPL10L, PIK3R6, ALYREF, SLC25A5, BLNK, ATG16L1, FRS2,
PRPH, NUP153, RAB39A, ECH1, ALDH3A2, SFPQ, BRK1, UBA52, PIK3R3, SNRPB, RPL18, ITPR1, KL, STBD1, RANBP9, KDR, ANXA1, TXN, TRIM24, IRS2, GNB4, EPDR1, PTPN11, CYFIP2, TOP1,
TIAL1, CBL, AKT3, PWP1, LAT, VTN, RPL8, HPRT1, CDC5L, TENM3, RHOA, HSP90AB1, FGF2, RANBP6, EEF1A1, PTBP1, TGM1, UBE2O, ITPR2, PPIA, DCD, PPP2R3A, PSMB1, RPS19, SPTAN1,
KRT16, PABPC1, PDIA3, BTC, RAB1A, ELAVL1, PCBP1, CTSD, FLCN, GABARAPL2, PRDX1, KLB, WDR11, KRT82, FTSJ3, NACA, RPLP2, SRSF5, KARS1, PIP5K1B, FGF19, CCT3, FGF23, KLRK1, PIK3CA,
BCR, PRDX6, AGL, NIPSNAP1, EIF5A, PLOD3, FGF6, C4B, PKM, RAB33B, NEDD4, AGO1, RDX, EIF4A1, PGK1, DCAF1, HSP90B1, ITPR3, TAGLN2, CD80, RCC2, RPL13A, EFTUD2, B2M, GPC6,
FGF22, ACOX1, ALDOC, GAPDH, PSMB5, LGALS3BP, RPL23A, DNAJB1, RPL24, SERPINB5, YWHAB, IGHA1, SSB, TRA2A, PGAM5, IPO7, SLC25A13, TBC1D2B, CCT2, HSPA7, RPS23, ITK, RO60, NRG4, DLD,
FASN, LRRFIP1, MAGED1, GNG11, DNAJB6, EWSR1, CAPZB, DAPP1, PFN2, CAND1, DHX9, RPL19, S100A9, NEK9, ASPRV1, PIP5K1A, SNRPG, BRIX1, RTCB, KRT2, HNRNPL, PRDX3, PLS3, LSM2, FGF18,
RPL11, LCK, FGF5, PLCG1, C18orf32, C1S, CARM1, ANXA2, PRPF39, SRC, RCBTB1, DSC2, ATG3, CALML3, RPS2, KRT5, RBBP4, GNG8, EZR, MIF, HNRNPM, HNRNPH3, AMPD1, NSMAF, RPLP0,
ABI2, RPS4X, RPL3, KPNA4, FGFR4, KRT77, CTSA, PIK3R2, PDPK1, G3BP1, DDB1, KRT13, SRSF7, RPL4, PDGFRA, BTK, RANGAP1, LCP2, MYBBP1A, DNAJC10, TFG, GAB1, RPLP1, EGFR, PABPC4,
LGALS7B, MSH2, ATP5MG, HSP90AA2P, CUX1, ERBB2, YWHAZ, SNRNP70, HNRNPA2B1, DDX1, WBP2, MYH9, CSTB, SHC1, HSPA1B, C4A, PLEC, ERCC1, RUVBL2, NUP214, NBR1, TEX10, LMNA, PHB1, PLCG2,
KRT17, GNG2, VAV1, KIT, CYP4Z2P, CFL1, CYP2C8, DDX17, PRKDC, SAMHD1, TCP1, TUBB, SNRPD3, PDGFB, HSPE1, BCKDHA, HNRNPR, SERPINA1, HSPA4, FAM91A1, CCT8, SRRT, TGM3, NRG1, PHGDH,
SRSF1, ACTA2, GABARAP, CD28, CDK4, GSN, CRP, HADHB, GNG7, HCK, RBMXL2, ANXA4, AXL, YAE1, ABI1, TRIM21, PRMT5, ALDH2, TYROBP, PRKCQ, SEC23A, EXOSC9, YES1, U2SURP, SSR4,
KLRC2, PIK3AP1, TREM2, WASF3, VDAC2, PRDX4, NUP210, RAC1, CLTCL1, CALML5, BUB3, SNRPC, C1R, ALDH9A1, GYS1, SERBP1, GNG4, RPS8, KRT6A, GNB1, EEF1A2, RPS20, ATG7, ERBB3, HNRNPAB,
S100A16, DHX15, FGF9, NUDT1, CD19, NRG2, FGF20, LYAR, GTF2I, SYNCRIP, PRPF19, CANX, MYO1C, SDHA, DSC1, DDOST, SH3GLB1, AHCYL2, RBM34, F7, FLNA, ENO1, ANK2, TMEM160, ACTBL2,
SFN, ACADM, RPS10, RPS14, HSPA5, EREG, KRT14, HNRNPDL, HNRNPH1, GNB5, DSG1, ATG4B, HNRNPA1, MYO18A, ATP5F1A, NUP50, POLR2A, SH2D2A, NME1, CDC37, KITLG, LYN, IGF2BP1, SQSTM1, RPL14,
FGF4, DSP, RPL5, HSPA1L, ATP5F1C, PFN1, GRWD1, DHX30, BAIAP2, RSL1D1, JUP, RPL15, DDX21, NCKAP1, RPL31, HBEGF, RPL21, SLC25A3, LGMN, HACD3, CTPS1, IRS1, SRSF3, SLX4, GNG5,
PDIA6, MDH1, CCT4, GFAP, ATG5, ATG16L2, NIF3L1, SRP14, APOBEC3B, CAT, RPS16, NAP1L1, TUBB1, MCM5, H2AC4, TEC, KYAT3, HNRNPUL1, RBBP6, TIMM44, GYG1, EDARADD, CNTRL, PIK3R1, EIF5A2,
KRT24, HNRNPF, NUCLEOLIN, TUBA4A, CNN3, NCAPD3, PABPN1, PIP5K1C, XRN2, LDHA, PDGFA, HSPD1, GNB3, KRT4, FABP5, PSMA6, LAT2, FGFR1, IMPDH2, AKT1, NPM1, DOK1, KRT3, RPL27, H1-2,
HLA-E, RPL10A, RPS9, RBM39, U2AF2, TF, PPP2R2B, HSD17B4, RPS18, CBR3, RPN1, GNGT1, SERPINB2, YTHDC2, SEC24B, KPNA1, KRT10, PDGFRB, H4C6, MCM3, ALB, COXFA4, RPS5, TNRC6B, CALR,
HSPA8, GNG3, FGF7, FLNB, NRG3, GRB2, CLIC1, PRMT1, KRT76, TRAP1, VAV3, SSBP1, GNG10, AHCYL1, WDR77, PCBP2, SH3KBP1, FGFR1OP2, VIM, GNG13, NCOA7, ILF2, FGF8, KRT6C, ILF3,
EPPK1, HSPH1, RPL6, GABARAPL1, XRCC6, ERCC4, C2, SERPINB3, SEC24C, WASF1, FLG, CPSF6, KEAP1, GRAP2, KPNA3, ACTN1, IGF2BP3, YWHAE, DDX5, KBTBD6, FGR, HSPB1, MTHFD1, H2BC21, ERBB4,
H1-10, HNRNPC, CBLB, TIMM50, PIK3R5, KRT1, MYL6, HNRNPH2, ENO2, RAB15, ZYX, RPL7A, ACTB

Link: http://www.ncbi.nlm.nih.gov/gene/28299
